Gene set: regulation of axon guidance
Species: Homo sapiens
Database: Harmonizome dataset GO Biological Process Annotations 2023
Description: Any process that modulates the frequency, rate or extent of axon guidance. (Gene Ontology, GO_1902667)
Link: http://amigo.geneontology.org/amigo/term/GO_1902667
Set type: biological process
Association: gene-biological process associations from curated gene annotations
Measurement: association by literature curation

Genes (7):
YTHDF1 NOVA2 VEGFA NELL1 MYCBP2 POU4F2 TUBB2B
